Organism: Mus musculus
Source: MSigDB 2026.2.Mm, Mammalian Phenotype Ontology

Members (21):
- Adamts17 (ADAM metallopeptidase with thrombospondin type 1 motif 17)
- Bpnt2 (3'(2'), 5'-bisphosphate nucleotidase 2)
- Col2a1 (collagen, type II, alpha 1)
- Evc2 (EvC ciliary complex subunit 2)
- Fgf9 (fibroblast growth factor 9)
- Gdf5 (growth differentiation factor 5)
- Gli2 (GLI-Kruppel family member GLI2)
- Gli3 (GLI-Kruppel family member GLI3)
- Gpc6 (glypican 6)
- Ift172 (intraflagellar transport 172)
- Ihh (Indian hedgehog)
- Lnpk (lunapark, ER junction formation factor)
- Nppc (natriuretic peptide type C)
- Phex (phosphate regulating endopeptidase homolog, X-linked)
- Prrx1 (paired related homeobox 1)
- Ror2 (receptor tyrosine kinase-like orphan receptor 2)
- Rspo2 (R-spondin 2)
- Ryk (receptor-like tyrosine kinase)
- Smoc1 (SPARC related modular calcium binding 1)
- Vkorc1 (vitamin K epoxide reductase complex, subunit 1)
- Wnt7a (WNT family member 7A)

Set: MP_SHORT_FIBULA
reduced length of the lateral and smaller of bone of the lower leg
Exact source: MP:0002765
